GO term: acidic amino acid transport
Species: Homo sapiens
Database: Gene Ontology annotations
Description: The directed movement of acidic amino acids, amino acids with a pH below 7, into, out of or within a cell, or between cells, by means of some agent such as a transporter or pore.
Identifier: GO:0015800
Parent terms: is a amino acid transport
Child terms with annotated genes: glutamate secretion (6); aspartate transmembrane transport (19); L-glutamate import (25); gamma-aminobutyric acid import (6)
Aspect: biological process
Evidence codes: IEA electronic annotation

Genes annotated directly (1):
- SLC38A2 (solute carrier family 38 member 2): involved in, IEA

Further genes annotated to more specific terms (43):
- ARL6IP5 (ARF like GTPase 6 interacting protein 5)
- BEST1 (bestrophin 1)
- GIPC1 (GIPC PDZ domain containing family member 1)
- GJA1 (gap junction protein alpha 1)
- GRM2 (glutamate metabotropic receptor 2)
- KCNK1 (potassium two pore domain channel subfamily K member 1)
- KCNK2 (potassium two pore domain channel subfamily K member 2)
- LRRC8A (leucine rich repeat containing 8 VRAC subunit A)
- LRRC8B (leucine rich repeat containing 8 VRAC subunit B)
- LRRC8C (leucine rich repeat containing 8 VRAC subunit C)
- LRRC8D (leucine rich repeat containing 8 VRAC subunit D)
- LRRC8E (leucine rich repeat containing 8 VRAC subunit E)
- NHERF1 (NHERF family PDZ scaffold protein 1)
- NTSR1 (neurotensin receptor 1)
- PRAF2 (PRA1 domain family member 2)
- SLC17A6 (solute carrier family 17 member 6)
- SLC17A7 (solute carrier family 17 member 7)
- SLC17A8 (solute carrier family 17 member 8)
- SLC1A1 (solute carrier family 1 member 1)
- SLC1A2 (solute carrier family 1 member 2)
- SLC1A3 (solute carrier family 1 member 3)
- SLC1A4 (solute carrier family 1 member 4)
- SLC1A5 (solute carrier family 1 member 5)
- SLC1A6 (solute carrier family 1 member 6)
- SLC1A7 (solute carrier family 1 member 7)
- SLC25A12 (solute carrier family 25 member 12)
- SLC25A13 (solute carrier family 25 member 13)
- SLC25A18 (solute carrier family 25 member 18)
- SLC25A22 (solute carrier family 25 member 22)
- SLC32A1 (solute carrier family 32 member 1)
- SLC38A6 (solute carrier family 38 member 6)
- SLC3A1 (solute carrier family 3 member 1)
- SLC6A1 (solute carrier family 6 member 1)
- SLC6A13 (solute carrier family 6 member 13)
- SLC6A6 (solute carrier family 6 member 6)
- SLC7A11 (solute carrier family 7 member 11)
- SLC7A13 (solute carrier family 7 member 13)
- SLC7A14 (solute carrier family 7 member 14)
- TTYH1 (tweety family member 1)
- TTYH2 (tweety family member 2)
- TTYH3 (tweety family member 3)
- UCP2 (uncoupling protein 2)
- VPS54 (VPS54 subunit of GARP complex)
